ectorhinal area
Mus musculus, Alliance of Genome Resources curated wild-type expression

Identifier: EMAPA:38070
Parent terms: is a neocortex region
Aspect: anatomical structure

Genes expressed here (4):
- Elmo1 (engulfment and cell motility 1): (TS28, RNA in situ) PMID:31521773
- Elmo2 (engulfment and cell motility 2): (TS28, RNA in situ) PMID:31521773
- Elmo3 (engulfment and cell motility 3): (TS28, RNA in situ) PMID:31521773
- Kmt5b (lysine methyltransferase 5B): (TS28, RNA in situ) PMID:36897941
